extracellular matrix structural constituent
Dictyostelium discoideum, Gene Ontology annotations

The action of a molecule that contributes to the structural integrity of the extracellular matrix.

Identifier: GO:0005201
Parent terms: is a structural molecule activity
Aspect: molecular function
Evidence codes: IBA biological aspect of ancestor; IDA direct assay

Genes annotated directly (2):
- ecmD (cellulose-binding domain-containing protein): enables, IDA PMID:7729573; IBA
- ecmC (cellulose-binding domain-containing protein): enables, IDA PMID:7729573; IBA

Genes annotated directly: enables, IBA (38):
celB, DDB_G0268106, DDB_G0268756, DDB_G0277191, DDB_G0277355, DDB_G0278399, DDB_G0278421, DDB_G0278423, DDB_G0278437, DDB_G0278439, DDB_G0278519, DDB_G0278537, DDB_G0278553, DDB_G0278557, DDB_G0278559, DDB_G0278561, DDB_G0278565, DDB_G0278707, DDB_G0280277, DDB_G0281233, DDB_G0282255, DDB_G0282589, DDB_G0284287, DDB_G0284303, DDB_G0286373,
DDB_G0286649, DDB_G0287821, DDB_G0289363, DDB_G0290309, DDB_G0292054, DDB_G0292080, DDB_G0292096, DDB_G0292634, DDB_G0293046, ecmK, ecmL, staA, staB
